Transcription factor: IRF4 (interferon regulatory factor 4)
Species: Homo sapiens
Database: ChEA3 tissue library, innate immunity
Content: genes co-expressed with the factor in samples of this tissue

Co-expressed genes (300):
OGT, LCNL1, CCDC183, CH507-42P11.8, KRT8P5, CDHR5, PFKFB2, CCDC50, AC007386.3, NIBAN3, SHD, GUCY2D, H2AC9P, RASD1, PLEKHD1, TRAF4, ERN1, ANKRD53, RUNX2, PACSIN1, FHIP1A, LRCOL1, RP11-203M5.6, NOTCH4, DERL3,
SLC25A47P1, GRAMD1B, RP11-248C1.3, LDC1P, AC008984.6, RP11-731D1.3, PPM1J, SIRPB3P, COL26A1, SLC23A1, LLNLF-191E4.2, LRRC36, MSL2, RP11-100G15.7, LCN12, SMPD3, IRF8, RP11-100G15.10, OFD1, MZB1, VIPR2, COL6A4P2, PLD4, SEMA7A, RP11-258C19.4,
PTGDS, CBX4, MED26, KCNK17, SCAMP5, ITM2C, ZDHHC17, SCT, TMIGD2, CLIC3, RP11-22B23.1, SLC32A1, MTND4P15, TTC24, ABCA2, CRYM, MRPS31P5, RAP1GAP2, LILRA4, PTCRA, RP11-294C11.9, MYO15B, HNRNPA1L2, TARBP1, IGHVIII-76-1,
TP53I13, SLC12A3, CARD11, RP4-673D20.4, SERPINF1, ARL5C, AZIN2, ULK1, NFATC2IP, YPEL5, EPHA2, BTAF1, MMP23B, HERPUD1, CARMIL2, CBFA2T3, SRRM2, SLC15A4, RGS7, MTND3P23, LIME1, ENTPD4, DRD4, MTATP6P29, ASIP,
CIB2, MASP2, GRIN1, SLC4A3, OVOS2P, CUX2, OR13E1P, HNRNPA1P49, PDPK2P, DNHD1, NR5A1, TEP1, PABPN1L, LTK, RBM38, FCHSD2, PLVAP, LENG8, REPIN1, ATOSA, RP11-62C3.10, CCDC188, HSPE1P18, MTCO3P29, KIRREL3,
CFAP119, KRT71, P2RX2, CCNL1, EPS8L2, ABHD15, ZP1, SIDT1, AJAP1, PLXNA4, FAM217A, MAPKAPK2, CCR3, AC087163.2, HRNR, MTND4LP7, BNIP3P41, IRF7, LAMP5, AF011889.5, GNG7, COBLL1, TSEN54, VAMP1, STK11IP,
PHGR1, RASGRP2, OTULIN, KCTD19, H2BC21, USP24, RHEX, RP11-927P21.4, P2RX1, SEPTIN1, IL18R1, TSPAN1, DDX5, MTCO3P44, IL11RA, KRR1P1, TAMALIN, PPP1R16B, GAS6, WDFY2, ZNF852, RPS24P17, UGCG, GMPPB, INPP4A,
EOLA1, RP11-1198D22.1, LDLRAD2, RPS6KA4, PLCXD2, AMIGO3, ZBED10P, ZNF589, RSKR, ANTXRL, GP5, U2AF1, SLC18A2, H3-3B, CCDC186, CLCN5, RP11-545M17.2, SPNS3, CSF2RB, SULF2, LRRC26, RP4-816N1.8, ATP2A3, TBC1D4, SLC7A6,
RP11-927P21.11, MTMR1, SLC9C2, SIVA1, SLC37A1, RP11-731D1.1, CSN1S1, ZXDB, H1-10, KCNK10, AVPR2, MPIG6B, RHOT1P1, FAAH, XPNPEP1, MRPS31P4, LIMD1, PAPLN, DFFBP1, KRT2, TNFRSF21, CALML6, SDR42E1P5, AOX2P, SRSF6,
TOX2, DNAJB13, CDRT15P1, CDC14A, PHC3, EP400P1, CASZ1, CPLX1, IKZF1, SMIM5, ARMC5, OR3A3, AP000347.2, ZNF775, AVEN, PJVK, ABCA7, L3MBTL3, CTD-2010I16.1, SINHCAF, PHLPP2, RGL4, BSPRY, POLB, RP4-799P18.5,
ADGRG5, WARS1P1, SLC13A2, RP11-425D10.1, N4BP2, KAT2A, AOX3P, EDEM1, RAG1, HOXB3, CBX6, OR52N4, KCNK1, NSUN5P1, DLGAP3, EPHB1, AC006978.6, CCDC69, TCF4, ZDHHC8, ARHGAP27, CCDC39, SEC31B, FAM221B, ZNF736,
PHEX, RGS2, RAB11FIP1, ZNF256, DCK, PIK3CG, DDX17, AC018867.1, CDRT15, RABGAP1L, ADAM19, FYTTD1, IFNLR1, AGER, NGLY1, BLNK, CXCR4, ORMDL3, CCDC88B, MAP4K1, CERS6, PRMT7, TRABD, RP4-740C4.5, ANKRD33B
